Organism: Escherichia coli K-12
Source: Gene Ontology annotations
Aspect: biological process
Evidence codes: IDA direct assay; IMP mutant phenotype

Genes annotated directly (1):
- cadB: involved in, IDA PMID:14982633; IMP PMID:16877381

GO term: cadaverine transport
The directed movement of cadaverine, 1,5-pentanediamine, into, out of or within a cell, or between cells, by means of some agent such as a transporter or pore.
Identifier: GO:0015839
Parent terms: is a nitrogen compound transport
